ST18 (ST18 C2H2C-type zinc finger transcription factor)
Homo sapiens, ChEA3 tissue library, innate immunity

Content: genes co-expressed with the factor in samples of this tissue

Co-expressed genes (300):
FNIP2, DYRK3, FEM1C, RABGEF1, CATSPERB, SPSB1, GCNT4, NIPAL4, BANP, TJP2, INSIG1, LACTB, HIVEP2, FMN1, IL10, TMEM217, SMS, GSDME, RBM47, BTBD7, CH17-472G23.4, DLL1, ATF7IP2, AMPD3, ICAM1,
MFHAS1, PALS1, MAP3K8, SSTR2, RIPOR3, RP11-626A5.2, MMP19, GPRC5A, TDRD6, LRP12, EPG5, THRB, PRXL2C, CA13, SPMIP2, NRIP3, UBE2D1, IL1R1, ANKLE2, CCL4, LITAF, CCRL2, LRCH1, CFHR3, USP12,
FMO4, SMIM3, NOCT, BACH1, TNFSF9, TNFAIP8, CCNJ, EMP2, RP1-47A17.1, PDE4DIP, RP11-465B22.3, ATP6V0D2, STARD8, MCTP1, MAMLD1, CLCF1, ELOVL7, RASGRP3, PTPN1, FAM107B, PIM1, IL7, UBTD2, ZBTB43, PSEN1,
WI2-1896O14.1, ARFGAP3, SGMS2, ABCA1, OSBPL8, ELL2, RHCG, EHD1, SSUH2, CFAP99, PANX1, C11orf96, EOGT, IL36RN, KMO, ARL8B, IRAK2, MSANTD3, BTBD19, SMAD7, RPSAP50, EIF1B, SOD2, SAV1, DENND2D,
ABI1, ATP13A3, SGTB, DRAM1, DUSP2, STRIP2, GPR132, PALM2AKAP2, C2orf76, ACTN2, MGAM, TEC, SGPP2, SOCS3, NABP1, TMEM185B, AC010980.2, NCS1, WTAP, HIF1A, PFKFB3, RIPK1, ZAN, ZNF654, DUSP10,
PTX3, TRIP10, HIPK3, MAS1, PPP1R15B, SLC41A2, ARL5B, BLACE, CDKN2B, CCL4L2, SPHK1, SNN, PEAK1, C3orf52, ZNF277, KRT8P45, LCP2, FAM186B, KANK1, RP11-210H10__A.1, FNDC3A, PTGES3P1, SERPINB2, RBBP8, THAP2,
GPNMB, NKX3-1, B4GALT5, ADRB2, KLF9, GCKR, PDE8A, BAMBI, ACOX3, BCAR3, SLC11A2, SRFBP1, SNX9, DNAJC25, TMEM252, OSR2, CTD-3088G3.8, TICAM1, ZFYVE28, KRT8P31, ZNF267, KRT8P42, MAP2K3, SLCO3A1, ERFE,
CHST7, RND1, C11orf91, MB21D2, CCL3, SBK3, ZSCAN5A, DDX52, CYP20A1, TIPARP, PTGS2, ZNF200, CHST15, ZFYVE16, TRMT44, TENT2, RNF223, NANOGP7, BCL2A1, DNAJB9, SLCO4A1, SERAC1, RP11-726G1.1, SLAMF1, FEZ2,
RHOU, POLR3GP2, TBC1D12, TP53BP2, RNF217, TNIP3, PGM5, ZFY, FNDC3B, GATA5, DYNLT3, ARID5A, TM4SF4, GADD45B, ERO1B, DICER1, PDLIM5, PRLR, MICALL1, ITPKC, DNAJC25-GNG10, RAB5A, MCOLN3, RP11-705C15.2, PELI1,
RASL11A, FLVCR2, RIN2, NANS, MOB3C, IL1RN, TPBG, KRTAP21-1, ADA, C2orf92, SMOX, TNF, IL27, POLR3GP1, FOXF1, TNFAIP3, RPLP0P2, RDH14, TRAF3IP2, CPQ, ADORA2A, SPMIP3, PIK3CB, SWT1, HIGD2B,
CDCA4, SDC4, ETS2, GPIHBP1, N4BP2L1, CCSER2, OXTR, PRNP, TMEM63B, FZD5, ELK1, IL15, SLC19A2, RP2, RP11-758N13.3, GCLM, NAB1, TFPI, ACOD1, PDSS1, DOCK4, AC013461.1, PRKAG2, PHLDB1, CCR5,
TRAF1, RNF152P1, C1orf21, CEMIP2, CD84, MEGF6, NRP2, ABCB5, STARD3NL, PCGF5, PAPSS2, PNPLA8, RAP2C, STAT4, MTCO1P4, BIRC2, ASAH1, DDX60L, ABTB2, PLAUR, DNAJB6, PPP3CC, RHEB, PLK3, ZC3H12C
